Organism: Sus scrofa
Source: Gene Ontology annotations
Aspect: molecular function
Evidence codes: IBA biological aspect of ancestor; IEA electronic annotation

Genes annotated directly (1):
- CSF1R: enables, IBA; IEA

GO term: macrophage colony-stimulating factor receptor activity
Combining with macrophage colony-stimulating factor (M-CSF) receptor ligand and transmitting the signal from one side of the membrane to the other to initiate a change in cell activity by catalysis of the reaction: ATP + a protein-L-tyrosine = ADP + a protein-L-tyrosine phosphate.
Identifier: GO:0005011
Synonyms: M-CSF receptor activity; macrophage colony stimulating factor receptor activity
Parent terms: is a transmembrane receptor protein tyrosine kinase activity
